Organism: Danio rerio
Source: Gene Ontology annotations
Aspect: biological process
Evidence codes: IMP mutant phenotype

Genes annotated directly (2):
- lmo2 (LIM domain only 2 (rhombotin-like 1)): acts upstream of or within, IMP PMID:22819672
- cfi (complement factor I): acts upstream of or within, IMP PMID:23685748

GO term: retinal blood vessel morphogenesis
The process whose specific outcome is the progression of a blood vessel of the retina over time, from its formation to the mature structure.
Identifier: GO:0061304
Parent terms: is a blood vessel morphogenesis; is a retina vasculature morphogenesis in camera-type eye
